Organism: Homo sapiens
Source: DisGeNET, curated associations
Class: Disease or Syndrome

Associated genes (45):
- CD40 (CD40 molecule): score 0.50; CTD; 1 papers
- CD58 (CD58 molecule): score 0.50; CTD; 2 papers
- HLA-DRB1 (major histocompatibility complex, class II, DR beta 1): score 0.50; CTD; 1 papers
- IL2RA (interleukin 2 receptor subunit alpha): score 0.50; CTD; 4 papers
- IL7R (interleukin 7 receptor): score 0.50; CTD; 4 papers
- TNFRSF1A (TNF receptor superfamily member 1A): score 0.50; CTD; 2 papers
- CLEC16A (C-type lectin domain containing 16A): score 0.50; CTD; 2 papers
- TYK2 (tyrosine kinase 2): score 0.49; CTD; 1 papers
- KIF1B (kinesin family member 1B): score 0.46; CTD; 1 papers
- CBLB (Cbl proto-oncogene B): score 0.44; CTD; 1 papers
- HLA-DRA (major histocompatibility complex, class II, DR alpha): score 0.44; CTD; 1 papers
- STAT4 (signal transducer and activator of transcription 4): score 0.43; CTD; 1 papers
- CD6 (CD6 molecule): score 0.42; CTD; 2 papers
- TNFAIP3 (TNF alpha induced protein 3): score 0.42; CTD; 1 papers
- TNFSF14 (TNF superfamily member 14): score 0.42; CTD; 1 papers
- APOE (apolipoprotein E): score 0.40; CTD; 1 papers
- HLA-DPB1 (major histocompatibility complex, class II, DP beta 1): score 0.40; CTD; 1 papers
- HLA-DQB1 (major histocompatibility complex, class II, DQ beta 1): score 0.40; CTD; 0 papers
- ICAM1 (intercellular adhesion molecule 1): score 0.40; CTD; 1 papers
- IRF8 (interferon regulatory factor 8): score 0.40; CTD; 1 papers
- IFNB1 (interferon beta 1): score 0.40; CTD; 5 papers
- IFNG (interferon gamma): score 0.40; CTD; 1 papers
- IL1B (interleukin 1 beta): score 0.40; CTD; 2 papers
- IL1RN (interleukin 1 receptor antagonist): score 0.40; CTD; 1 papers
- IL7 (interleukin 7): score 0.40; CTD; 1 papers
- IL10 (interleukin 10): score 0.40; CTD; 1 papers
- IL17A (interleukin 17A): score 0.40; CTD; 1 papers
- P2RX7 (purinergic receptor P2X 7): score 0.40; CTD; 1 papers
- VDR (vitamin D receptor): score 0.40; CTD; 1 papers
- NLRP3 (NLR family pyrin domain containing 3): score 0.40; CTD; 1 papers
- CNR1 (cannabinoid receptor 1): score 0.37; CTD; 1 papers
- GC (GC vitamin D binding protein): score 0.37; CTD; 1 papers
- CASP1 (caspase 1): score 0.36; CTD; 1 papers
- SLC11A1 (solute carrier family 11 member 1): score 0.35; CTD; 1 papers
- CLDN11 (claudin 11): score 0.34; CTD; 1 papers
- POMC (proopiomelanocortin): score 0.34; CTD; 2 papers
- PDCD1 (programmed cell death 1): score 0.33; CTD; 0 papers
- NECTIN2 (nectin cell adhesion molecule 2): score 0.33; CTD; 1 papers
- SELE (selectin E): score 0.33; CTD; 1 papers
- VCAM1 (vascular cell adhesion molecule 1): score 0.33; CTD; 1 papers
- IL12A (interleukin 12A): score 0.32; CTD; 1 papers
- RBPJ (recombination signal binding protein for immunoglobulin kappa J region): score 0.31; CTD; 1 papers
- MCAM (melanoma cell adhesion molecule): score 0.31; CTD; 1 papers
- BCHE (butyrylcholinesterase): score 0.30; CTD; 1 papers
- KCNJ10 (potassium inwardly rectifying channel subfamily J member 10): score 0.30; CTD; 1 papers

Disease: Multiple Sclerosis
UMLS: C0026769
